Relations of Homo sapiens MASP2 in MSigDB transcription factor motif sets, through Pathway Commons

MASP2 has its expression controlled by FOXA1; HNF4A; NR2F2; PPARA; STAT5A; STAT5B.